Organism: Homo sapiens
Source: ChEA3 tissue library, circulatory
Content: genes co-expressed with the factor in samples of this tissue

Co-expressed genes (300):
NPY2R, NRXN2, GFRA2, NPY1R, BSNDP4, RP11-861L17.2, RP11-420B22.2, RP11-489M13.3, SLC25A6P6, KCNS2, FMO10P, KCNH1, NOTCH3, ELOA3P, ENPP1, BNIP3P37, KRTAP9-6, DPYSL5, CCDC27, FTLP10, RP11-666O2.1, CEACAM5, OLAH, NPY, CACNA2D1,
TRPM8, RP11-351O2.2, DEPDC4, FABP7, CYP2B6, CTB-167G5.6, WBP1LP12, IL34, PYGM, NPY5R, ADRA2B, RPL36AP41, RNF223, LGALS14, RP11-809F4.4, PIGQP1, SNTG1, CYP2C44, SHISAL1, BNIP3P17, PSMD10P2, NIM1K, RP11-49K24.9, DDO, SNTB1,
AC074141.3, PLPPR4, HMGB1P8, AP3M2, SLC47A2, ZFP37, PRUNE2, AARD, CFAP418, AC063979.1, DMC1, FAM3B, TRPC6, MRPS21P7, CFAP299, SLFN14, DRD1, DAPL1, SDHCP1, ITIH1, GRM4, SCML2, CACNA1H, RPL9P18, RP3-499B10.3,
AGXT, RPL9P2, COG7, ITGA8, EFCAB10, RBM8B, AC093698.1, SFR1, TSGA13, GTF2IRD2P1, CH17-270A2.2, ATP5MGP4, IGSF1, RP11-179A10.2, HTR4, PARP4P2, RP11-701I24.1, AC005281.1, RP11-805L22.2, RP11-367E12.4, DAQB-143M3.10, RP11-275O18.1, KCNJ11, HSPA8P4, PLA2G4E,
IQCH, RP1-22N22.1, RP11-448G4.2, RP11-507K13.4, RP11-177B4.1, NLRP11, PDGFRB, CYP3A43, NUDT6, RP11-175P13.3, FLG2, TMCO2, RPS23P7, VENTXP4, CTD-2568A17.1, APOC4, DAAM2, PDE4C, RPL23AP52, TXNP5, AMY1B, RP11-467J12.4, LIX1, HMGN1P10, AMY1A,
LRRC37A5P, MAST1, MCTS2, RP11-134K1.2, ATPSCKMT, ZNRF2P3, ZNF716, RP11-544H14.1, RPL21P67, ZNF563, RP11-255H23.2, PAFAH2, KCNK15, RPL23AP15, PRAM1, RP11-123C21.2, TMPRSS11B, IARS2P1, DPP10, RPL7P45, RP11-550C4.4, IL23R, MYOG, RPS12P23, ADAM5,
ACTL11P, HUS1, SPATA21, ZIM3, MTTP, AL360294.1, SYTL2, MYADML, SPATA4, SLC30A8, CH17-60O17.11, IGHVII-44-2D, AC110926.4, XAGE5, ABCA17P, WDR97, RP11-52B19.10, PCDHA9, RP13-585F24.1, RP11-669B18.1, PMCHL1, RPS8P10, EEF1B2P7, PABIR3, ZSCAN22,
RP11-428J1.2, CNGB1, RP11-643G16.4, NPM1P12, RP11-983G14.3, AGBL1, TNS4, RPS23P10, COL14A1, AC011933.2, KICS2, IGHVII-28-2, FUT9, RP11-123M21.2, ANKRD62, ABCC13, BSND, RP11-77O7.1, GLB1L, RP11-494K3.2, RPL7P6, TPI1P1, RPL8P2, C9orf153, GPR141,
RP11-1099M24.8, KCNC2, DAND5, C16orf89, RP11-346I3.2, ST13P21, SIGLEC11, RPL36P16, NPM1P45, SLC30A4, OR1AA1P, ANGPT4, RP11-253E3.1, HYAL4, NAP1L6P, TSTD3P, RP11-1396O13.2, RPL21P135, POU5F1P5, ADAMTS15, AC105402.2, AZU1, EEF1B2P2, GIN1, RP11-421B23.2,
RP11-449I17.9, GPX2, KIAA1210, AC073850.6, C6orf62, NYAP2, KLF17, RP3-522P13.1, FAM221B, AC005752.10, CTD-2017C7.3, RP11-254G11.1, RP11-214N15.5, RPL18AP16, MTCO1P25, COXFA4L2, RPS27AP1, NPC1L1, POLR3F, CTD-2349P21.1, ADAM3A, ADAD2, SPCS1, CCR6, KIAA0513,
CLCN3P1, DUSP19, AC007229.3, BNIP3P28, RP11-299A16.1, RP11-573G6.2, CSTF1, RPL21P33, RP11-267J23.4, RP11-220D10.1, AC111200.2, SCUBE3, ABC7-42404400C24.1, EEF1B2P6, RP11-296P7.4, DCX, RPL21P17, GPX6, RP11-570L14.1, CTD-2158P22.4, RP11-809H16.3, RPS12P28, RP11-384C12.1, UBE2D4, SEC61A2,
AASDH, AC005176.2, RPL12P25, RP11-448N11.2, RPSAP74, RPL21P111, TIRAP, RPL21P71, RP11-597G23.1, SIAH3, BTBD8, TMPPE, RP11-697N18.2, RP11-546B8.5, CHSY3, OR13I1P, RPL23AP48, HMGB1P10, AC096664.1, PHYHD1, RGPD2, RP11-16F15.2, PSTK, RPL6P30, SLC52A1

Transcription factor: RORB (RAR related orphan receptor B)
